MIF (Homo sapiens): relations recorded in MSigDB transcription factor motif sets

MIF controls expression of ADAMTS17; ADK; AKIRIN1; AP1M1; APH1A; APOBEC4; ARID1A; ARL13B; ARL4A; AZI2; BBS2; BCL2L1; BDNF; BMP6; BOP1; BTG4; C10orf53; C2CD2L; C2orf73; C6orf62; CACNA2D3; CARS1; CBLB; CBX4; CBX6.
MIF controls expression of CCDC24; CCDC6; CCDC60; CCND2; CD44; CDK20; CDKL5; CEP164; CEP83; CHCHD4; CIBAR2; CIMIP1; COQ8B; CPEB2; CRLF1; CSMD3; CX3CL1; CYTH2; DCTN1; DDX31; DHRS3; DHX30; DIO3; DMD; DNAH7.
MIF controls expression of DNAH9; DNAI1; DNAJC1; DNAL4; DPAGT1; DRP2; DYDC2; DYNLL1; E2F5; EFNB3; EFTUD2; ELAPOR1; ELAVL2; EMX2; ENKUR; ERRFI1; FAM167A; FAM219A; FAM72A; FAM76A; FASTKD2; FGF13; FGR; FIBCD1; FILIP1.
MIF controls expression of FUZ; GALNT14; GARRE1; GBF1; GFOD2; GLRA3; GMPR2; GPC3; GPR119; GPRC5D; GRID2; GRIK5; GRM3; GRWD1; GTF3C4; HAT1; HM13; HMGCS1; HOATZ; HS2ST1; HSF1; ITGB8; JADE1; JADE2; KCNK10.
MIF controls expression of KCNRG; KCNT2; KIF17; KIF3B; KTN1; LHX6; LINC01138; LRP2; LRRC46; LSM7; LURAP1L; MADD; MAGED1; MAP9; MAPK10; MDH1; MDH1B; MED25; MRPL10; MYCBP; MYO1C; NAA20; NAA50; NAA60; NAT14.
MIF controls expression of NCDN; NCOA5; NEDD8; NEDD9; NEK2; NRGN; NSMF; ODAD3; ORAI3; PACRG; PAK6; PARP8; PDCL2; PDZD4; PIK3IP1; PLA2G12A; PLCB3; PNKD; POLD4; PPME1; PRKCSH; PRKN; PTCH1; PTCH2; PTDSS2.
MIF controls expression of RAC1; RASGEF1A; REEP4; RFX2; RIBC2; RNF138; RNF25; RNF41; RUNX1T1; SALL2; SAXO4; SDCBP2; SELENOF; SHANK2; SIAE; SIK1; SIX1; SLC25A37; SMAD5; SMC1B; SOX3; SOX5; SPA17; SPPL2B; SPRY2.
MIF controls expression of SPTAN1; SREBF1; STK36; STMN4; SVBP; TBATA; TBC1D16; TBPL1; TCTN3; TEKT2; TEKT4; TGFB3; THNSL1; TLX3; TMEM109; TMEM43; TP53BP1; TPCN1; TRIM39; TSC22D1; TTC12; TTC16; TTC8; TUSC3; UBB.
MIF controls expression of UBE2U; VEGFA; VWA3B; WARS2; WDR17; WWP1; YWHAE; ZBTB48; ZNF593.